Organism: Homo sapiens
Source: Institute of Bioinformatics, Enrichment Map gene sets

Genes (21):
- INPP5D (inositol polyphosphate-5-phosphatase D)
- PTPN11 (protein tyrosine phosphatase non-receptor type 11)
- PTK2B (protein tyrosine kinase 2 beta)
- MYO18A (myosin XVIIIA)
- CSF1R (colony stimulating factor 1 receptor)
- FADD (Fas associated via death domain)
- HEL113
- CASP8 (caspase 8)
- GAB3 (GRB2 associated binding protein 3)
- STAT5B (signal transducer and activator of transcription 5B)
- INPPL1 (inositol polyphosphate phosphatase like 1)
- GRAP2 (GRB2 related adaptor protein 2)
- PSTPIP2 (proline-serine-threonine phosphatase interacting protein 2)
- CBL (Cbl proto-oncogene)
- STAT3 (signal transducer and activator of transcription 3)
- SHC1 (SHC adaptor protein 1)
- CSF1 (colony stimulating factor 1)
- PIK3R1 (phosphoinositide-3-kinase regulatory subunit 1)
- ETS2 (ETS proto-oncogene 2, transcription factor)
- RIPK1 (receptor interacting serine/threonine kinase 1)
- GRB2 (growth factor receptor bound protein 2)

Pathway: M-CSF
